Organism: Homo sapiens
Source: miEAA, NPInter mature

microRNAs (29):
hsa-miR-101-3p hsa-miR-1299 hsa-miR-144-3p hsa-miR-199a-3p hsa-miR-199b-3p hsa-miR-200b-3p hsa-miR-200c-3p hsa-miR-216a-3p hsa-miR-217-5p hsa-miR-22-3p hsa-miR-29a-3p hsa-miR-29b-2-5p hsa-miR-29c-3p hsa-miR-3064-5p hsa-miR-30a-3p hsa-miR-30b-3p hsa-miR-30c-1-3p hsa-miR-30d-3p hsa-miR-30e-3p hsa-miR-3129-5p hsa-miR-330-3p hsa-miR-331-3p hsa-miR-338-3p hsa-miR-374c-5p hsa-miR-429
hsa-miR-6504-5p hsa-miR-655-3p hsa-miR-6807-3p hsa-miR-92a-1-5p

microRNA set: SH3PXD2A
